Gap junction assembly
Homo sapiens, Harmonizome dataset Reactome Pathways 2024

Assembly of gap junctions, which are found in most animal tissues, and serve as direct connections between the cytoplasms of adjacent cells. They provide open channels through the plasma membrane, allowing ions and small molecules (less than approximately a thousand daltons) to diffuse freely between neighboring cells, but preventing the passage of proteins and nucleic acids. (Gene Ontology, GO_0016264)

Link: https://reactome.org/PathwayBrowser/#/R-HSA-190861
Set type: pathway
Association: protein-pathway associations from curated pathways
Measurement: association by literature curation

Genes (37):
GJA1, GJA10, GJA3, GJA4, GJA5, GJA8, GJA9, GJB1, GJB2, GJB3, GJB4, GJB5, GJB6, GJB7, GJC1, GJC2, GJD2, GJD3, GJD4, TUBA1A, TUBA1B, TUBA1C, TUBA3C, TUBA3E, TUBA4A,
TUBA4B, TUBA8, TUBAL3, TUBB1, TUBB2A, TUBB2B, TUBB3, TUBB4A, TUBB4B, TUBB6, TUBB8, TUBB8B
